Bugula neritina: curated Gene Ontology annotations
Source: UniProt-GOA
Evidence codes: ISS sequence or structural similarity

mitochondrial inner membrane (cellular component, GO:0005743)
- mt:Cyt-b (Cytochrome b): located in, ISS
